Relations of Homo sapiens CYSRT1 in curated interaction databases, through Pathway Commons

CYSRT1 interacts with A1CF (IntAct/BioGRID) [PMID 32296183]; ACTMAP (IntAct/BioGRID) [PMID 32296183]; ACY3 (IntAct/BioGRID) [PMID 32296183]; ADAM12 (IntAct/BioGRID) [PMID 32296183]; ADAMTSL3 (IntAct/BioGRID) [PMID 32296183]; ADAMTSL4 (IntAct/BioGRID) [PMID 32296183]; ADAMTSL5 (IntAct/BioGRID) [PMID 32296183]; AGXT (IntAct/BioGRID) [PMID 32296183]; ALDH3B1 (IntAct/BioGRID) [PMID 32296183]; ALPP (IntAct/BioGRID) [PMID 32296183]; AMMECR1 (IntAct) [PMID 32296183]; ANAPC11 (IntAct/BioGRID) [PMID 32296183]; ANKS1A (BioGRID) [PMID 32296183]; AQP1 (IntAct/BioGRID) [PMID 32296183]; AREG (IntAct/BioGRID) [PMID 32296183]; ARHGAP33 (IntAct/BioGRID) [PMID 32296183]; ARHGAP9 (IntAct/BioGRID) [PMID 32296183]; ARID5A (IntAct/BioGRID) [PMID 32296183]; ASTL (IntAct/BioGRID) [PMID 32296183]; ATG9A (IntAct/BioGRID) [PMID 32296183]; ATOSB (IntAct/BioGRID) [PMID 32296183]; ATPAF2 (IntAct/BioGRID) [PMID 32296183]; ATXN7L2 (BioGRID) [PMID 32296183]; AUTS2 (IntAct) [PMID 32296183]; AVPI1 (IntAct/BioGRID) [PMID 32296183].
CYSRT1 interacts with B4GALT7 (IntAct/BioGRID) [PMID 32296183]; BAG3 (IntAct/BioGRID) [PMID 32296183]; BAG6 (IntAct/BioGRID) [PMID 32296183]; BAHD1 (IntAct/BioGRID) [PMID 32296183]; BAIAP2L1 (IntAct/BioGRID) [PMID 32296183]; BEX1 (IntAct/BioGRID) [PMID 32296183]; BEX2 (IntAct/BioGRID) [PMID 32296183]; BLCAP (IntAct/BioGRID) [PMID 32296183]; BMP7 (IntAct/BioGRID) [PMID 32296183]; BRME1 (IntAct/BioGRID) [PMID 32296183]; BSCL2 (IntAct/BioGRID) [PMID 32296183]; C11orf16 (BioGRID) [PMID 32296183]; C11orf87 (IntAct/BioGRID) [PMID 32296183]; C22orf39 (IntAct/BioGRID) [PMID 32296183]; CACNA1A (IntAct/BioGRID) [PMID 21078624]; CACNA1S (IntAct/BioGRID) [PMID 32296183]; CARD10 (IntAct/BioGRID) [PMID 32296183]; CARD9 (IntAct) [PMID 32296183]; CARHSP1 (IntAct/BioGRID) [PMID 32296183]; CATIP (IntAct) [PMID 32296183]; CATSPER1 (IntAct/BioGRID) [PMID 32296183]; CBLL2 (IntAct/BioGRID) [PMID 32296183]; CBX2 (IntAct/BioGRID) [PMID 32296183]; CCDC120 (IntAct/BioGRID) [PMID 32296183]; CCDC187 (BioGRID) [PMID 32296183].
CYSRT1 interacts with CCDC28A-AS1 (BioGRID) [PMID 32296183]; CCER1 (IntAct/BioGRID) [PMID 32296183]; CCNK (IntAct/BioGRID) [PMID 32296183]; CD300LG (IntAct/BioGRID) [PMID 32296183]; CDKL3 (IntAct/BioGRID) [PMID 32296183]; CELF5 (IntAct/BioGRID) [PMID 32296183]; CERCAM (IntAct/BioGRID) [PMID 32296183]; CERK (IntAct/BioGRID) [PMID 32296183]; CES1 (IntAct/BioGRID) [PMID 32296183]; CFAP206 (IntAct/BioGRID) [PMID 32296183]; CFP (IntAct/BioGRID) [PMID 32296183]; CFTR (IntAct) [PMID 29924966, 31324722]; CHCHD2 (IntAct/BioGRID) [PMID 32296183]; CHCHD3 (IntAct/BioGRID) [PMID 32296183]; CHIC2 (IntAct/BioGRID) [PMID 32296183]; CHRD (IntAct/BioGRID) [PMID 32296183]; CHRNG (IntAct/BioGRID) [PMID 32296183]; CIMAP1C (IntAct) [PMID 32296183]; CLCNKA (IntAct/BioGRID) [PMID 32296183]; CLDN19 (IntAct/BioGRID) [PMID 32296183]; CLDN2 (IntAct/BioGRID) [PMID 32296183]; CLEC18A (IntAct/BioGRID) [PMID 32296183]; CNNM3 (IntAct/BioGRID) [PMID 32296183]; CNTF (IntAct/BioGRID) [PMID 32296183]; COA5 (IntAct/BioGRID) [PMID 32296183].
CYSRT1 interacts with COL8A1 (IntAct/BioGRID) [PMID 32296183]; COMP (IntAct/BioGRID) [PMID 32296183]; CPNE8 (BioGRID) [PMID 22939629]; CPT2 (IntAct) [PMID 32296183]; CRCT1 (IntAct/BioGRID) [PMID 32296183]; CREB5 (IntAct/BioGRID) [PMID 32296183]; CRH (IntAct/BioGRID) [PMID 32296183]; CRY2 (IntAct/BioGRID) [PMID 32296183]; CRYBA1 (IntAct/BioGRID) [PMID 32296183]; CRYBA2 (IntAct/BioGRID) [PMID 32296183]; CSF1 (IntAct/BioGRID) [PMID 32296183]; CST2 (IntAct/BioGRID) [PMID 32296183]; CST9L (IntAct/BioGRID) [PMID 32296183]; CTRC (IntAct/BioGRID) [PMID 32296183]; CTSG (IntAct/BioGRID) [PMID 32296183]; CTSZ (IntAct/BioGRID) [PMID 32296183]; CUTA (IntAct) [PMID 32296183]; CXCL16 (BioGRID) [PMID 32296183]; CYP21A2 (IntAct/BioGRID) [PMID 32296183]; DACT2 (IntAct/BioGRID) [PMID 32296183]; DALRD3 (IntAct/BioGRID) [PMID 32296183]; DBF4B (IntAct/BioGRID) [PMID 32296183]; DCDC2B (IntAct/BioGRID) [PMID 32296183]; DDX43 (IntAct/BioGRID) [PMID 32296183]; DLGAP2 (IntAct/BioGRID) [PMID 32296183].
CYSRT1 interacts with DMAC2 (IntAct) [PMID 32296183]; DMRT3 (IntAct/BioGRID) [PMID 32296183]; DNAJA3 (IntAct/BioGRID) [PMID 32296183]; DNASE1L3 (IntAct/BioGRID) [PMID 32296183]; DOCK2 (IntAct/BioGRID) [PMID 32296183]; DVL3 (IntAct/BioGRID) [PMID 32296183]; ECE1 (IntAct/BioGRID) [PMID 32296183]; ECM1 (IntAct/BioGRID) [PMID 32296183]; EEIG1 (IntAct/BioGRID) [PMID 32296183]; EFEMP1 (IntAct/BioGRID) [PMID 32296183]; EFEMP2 (IntAct/BioGRID) [PMID 32296183]; EMC7 (IntAct/BioGRID) [PMID 32296183]; ENKD1 (IntAct/BioGRID) [PMID 32296183]; EPS8L1 (IntAct/BioGRID) [PMID 32296183]; ERH (IntAct/BioGRID) [PMID 32296183]; ESR2 (IntAct/BioGRID) [PMID 29509190, 32296183]; ETNK2 (IntAct/BioGRID) [PMID 32296183]; EVA1B (IntAct) [PMID 32296183]; FADS6 (IntAct/BioGRID) [PMID 32296183]; FAM124B (IntAct/BioGRID) [PMID 32296183]; FAM221A (IntAct/BioGRID) [PMID 32296183]; FAM221B (IntAct/BioGRID) [PMID 32296183]; FAM222B (IntAct) [PMID 32296183]; FAM83A (IntAct/BioGRID) [PMID 32296183]; FAM90A1 (IntAct/BioGRID) [PMID 32296183].
CYSRT1 interacts with FANCL (IntAct) [PMID 32296183]; FARS2 (IntAct/BioGRID) [PMID 32296183]; FASLG (IntAct/BioGRID) [PMID 32296183]; FBXL9P (BioGRID) [PMID 32296183]; FBXW5 (IntAct/BioGRID) [PMID 32296183]; FEZF1 (IntAct/BioGRID) [PMID 32296183]; FHL3 (IntAct/BioGRID) [PMID 32296183]; FLNA (IntAct) [PMID 32296183]; FOXD2 (IntAct/BioGRID) [PMID 32296183]; FOXD4L1 (IntAct/BioGRID) [PMID 32296183]; FOXD4L3 (IntAct/BioGRID) [PMID 32296183]; FOXH1 (IntAct/BioGRID) [PMID 32296183]; FRS3 (IntAct/BioGRID) [PMID 32296183]; FRZB (IntAct/BioGRID) [PMID 32296183]; FZD10 (IntAct/BioGRID) [PMID 32296183]; GARIN6 (IntAct/BioGRID) [PMID 32296183]; GAS8 (IntAct/BioGRID) [PMID 32296183]; GATA2 (IntAct/BioGRID) [PMID 32296183]; GATA3 (IntAct/BioGRID) [PMID 32296183]; GATA5 (IntAct/BioGRID) [PMID 32296183]; GCSAM (IntAct/BioGRID) [PMID 32296183]; GEM (IntAct/BioGRID) [PMID 32296183]; GGN (IntAct/BioGRID) [PMID 32296183]; GLB1L2 (IntAct/BioGRID) [PMID 32296183]; GLP1R (IntAct/BioGRID) [PMID 32296183].
CYSRT1 interacts with GNE (IntAct/BioGRID) [PMID 32296183]; GNG13 (IntAct/BioGRID) [PMID 32296183]; GPANK1 (IntAct/BioGRID) [PMID 32296183]; GPATCH2L (IntAct/BioGRID) [PMID 32296183]; GPRIN2 (BioGRID) [PMID 32296183]; GPS2 (IntAct/BioGRID) [PMID 32296183]; GRN (IntAct/BioGRID) [PMID 32296183]; GSTP1 (IntAct/BioGRID) [PMID 32296183]; GUCD1 (IntAct/BioGRID) [PMID 32296183]; HBZ (IntAct/BioGRID) [PMID 32296183]; HCK (IntAct/BioGRID) [PMID 32296183]; HDAC6 (BioGRID) [PMID 35676659]; HDHD3 (IntAct/BioGRID) [PMID 32296183]; HEY2 (IntAct/BioGRID) [PMID 32296183]; HHEX (IntAct/BioGRID) [PMID 32296183]; HLX (IntAct/BioGRID) [PMID 32296183]; HOXA1 (IntAct/BioGRID) [PMID 32296183]; HOXB5 (IntAct/BioGRID) [PMID 32296183]; HOXB9 (IntAct/BioGRID) [PMID 32296183]; HOXC8 (IntAct/BioGRID) [PMID 32296183]; HOXC9 (IntAct/BioGRID) [PMID 32296183]; HR (IntAct/BioGRID) [PMID 32296183]; HRAS (BioGRID) [PMID 30639242]; HRG (IntAct/BioGRID) [PMID 32296183]; HSBP1 (IntAct/BioGRID) [PMID 32296183].
CYSRT1 interacts with HSD3B7 (IntAct/BioGRID) [PMID 32296183]; HSPA12B (IntAct/BioGRID) [PMID 32296183]; HSPD1 (IntAct/BioGRID) [PMID 32296183]; HYAL2 (IntAct/BioGRID) [PMID 32296183]; HYPK (BioGRID) [PMID 32296183]; ICAM1 (IntAct/BioGRID) [PMID 32296183]; ICAM4 (IntAct/BioGRID) [PMID 32296183]; IL16 (IntAct/BioGRID) [PMID 32296183]; INCA1 (IntAct/BioGRID) [PMID 32296183]; INO80B (IntAct/BioGRID) [PMID 32296183]; INPP5D (IntAct/BioGRID) [PMID 32296183]; INS (IntAct/BioGRID) [PMID 32296183]; IQCN (IntAct/BioGRID) [PMID 32296183]; IQUB (IntAct/BioGRID) [PMID 32296183]; ISYNA1 (IntAct) [PMID 32296183]; ITGB2 (IntAct/BioGRID) [PMID 32296183]; ITGB4 (IntAct/BioGRID) [PMID 32296183]; ITGB5 (IntAct/BioGRID) [PMID 32296183]; JOSD1 (IntAct/BioGRID) [PMID 32296183]; KCNS2 (IntAct/BioGRID) [PMID 32296183]; KCTD15 (IntAct/BioGRID) [PMID 32296183]; KLHL38 (IntAct/BioGRID) [PMID 32296183]; KLK8 (IntAct/BioGRID) [PMID 32296183]; KPRP (IntAct/BioGRID) [PMID 32296183]; KRT20 (IntAct/BioGRID) [PMID 32296183].
CYSRT1 interacts with KRT31 (IntAct/BioGRID) [PMID 32296183]; KRT33B (IntAct/BioGRID) [PMID 32296183]; KRT34 (IntAct/BioGRID) [PMID 32296183]; KRT81 (IntAct/BioGRID) [PMID 32296183]; KRT83 (IntAct/BioGRID) [PMID 32296183]; KRT85 (IntAct/BioGRID) [PMID 32296183]; KRT86 (IntAct/BioGRID) [PMID 32296183]; KRTAP1-1 (IntAct/BioGRID) [PMID 32296183]; KRTAP1-3 (IntAct/BioGRID) [PMID 27107012, 32296183]; KRTAP1-5 (IntAct/BioGRID) [PMID 32296183]; KRTAP10-1 (BioGRID) [PMID 32296183]; KRTAP10-10 (IntAct/BioGRID) [PMID 32296183]; KRTAP10-11 (IntAct/BioGRID) [PMID 32296183]; KRTAP10-5 (IntAct/BioGRID) [PMID 32296183]; KRTAP10-7 (IntAct/BioGRID) [PMID 32296183]; KRTAP10-8 (IntAct/BioGRID) [PMID 32296183]; KRTAP10-9 (IntAct/BioGRID) [PMID 32296183]; KRTAP11-1 (IntAct/BioGRID) [PMID 32296183]; KRTAP12-1 (IntAct/BioGRID) [PMID 32296183]; KRTAP12-2 (IntAct/BioGRID) [PMID 32296183]; KRTAP12-3 (IntAct/BioGRID) [PMID 32296183]; KRTAP12-4 (IntAct/BioGRID) [PMID 32296183]; KRTAP13-2 (IntAct/BioGRID) [PMID 32296183]; KRTAP13-3 (IntAct/BioGRID) [PMID 32296183]; KRTAP13-4 (IntAct/BioGRID) [PMID 32296183].
CYSRT1 interacts with KRTAP15-1 (IntAct/BioGRID) [PMID 32296183]; KRTAP19-1 (IntAct/BioGRID) [PMID 32296183]; KRTAP19-2 (IntAct/BioGRID) [PMID 32296183]; KRTAP19-3 (IntAct/BioGRID) [PMID 32296183]; KRTAP19-5 (IntAct/BioGRID) [PMID 32296183]; KRTAP19-6 (IntAct/BioGRID) [PMID 32296183]; KRTAP19-7 (IntAct/BioGRID) [PMID 32296183]; KRTAP2-3 (BioGRID) [PMID 32296183]; KRTAP2-4 (IntAct/BioGRID) [PMID 32296183]; KRTAP26-1 (IntAct/BioGRID) [PMID 32296183]; KRTAP3-1 (IntAct/BioGRID) [PMID 32296183]; KRTAP3-3 (IntAct/BioGRID) [PMID 32296183]; KRTAP4-11 (IntAct/BioGRID) [PMID 32296183]; KRTAP4-12 (IntAct/BioGRID) [PMID 32296183]; KRTAP4-2 (IntAct/BioGRID) [PMID 32296183]; KRTAP4-4 (IntAct/BioGRID) [PMID 32296183]; KRTAP4-5 (IntAct/BioGRID) [PMID 32296183]; KRTAP5-11 (IntAct/BioGRID) [PMID 32296183]; KRTAP5-3 (IntAct/BioGRID) [PMID 32296183]; KRTAP5-4 (IntAct/BioGRID) [PMID 32296183]; KRTAP5-6 (IntAct/BioGRID) [PMID 32296183]; KRTAP5-7 (IntAct/BioGRID) [PMID 32296183]; KRTAP5-9 (IntAct/BioGRID) [PMID 32296183]; KRTAP6-1 (IntAct/BioGRID) [PMID 32296183]; KRTAP6-2 (IntAct/BioGRID) [PMID 32296183].
CYSRT1 interacts with KRTAP6-3 (BioGRID) [PMID 32296183]; KRTAP8-1 (IntAct/BioGRID) [PMID 32296183]; KRTAP9-2 (IntAct/BioGRID) [PMID 32296183]; KRTAP9-3 (IntAct/BioGRID) [PMID 32296183]; KRTAP9-8 (IntAct/BioGRID) [PMID 32296183]; KSR2 (IntAct/BioGRID) [PMID 32296183]; LAGE3 (IntAct/BioGRID) [PMID 32296183]; LASP1 (IntAct/BioGRID) [PMID 32296183]; LCE1A (IntAct/BioGRID) [PMID 32296183]; LCE1B (IntAct/BioGRID) [PMID 32296183]; LCE1C (IntAct/BioGRID) [PMID 32296183]; LCE1D (IntAct/BioGRID) [PMID 27107012, 32296183]; LCE1E (IntAct/BioGRID) [PMID 32296183]; LCE1F (IntAct/BioGRID) [PMID 32296183]; LCE2A (IntAct/BioGRID) [PMID 32296183]; LCE2B (IntAct/BioGRID) [PMID 32296183]; LCE2C (IntAct/BioGRID) [PMID 32296183]; LCE2D (IntAct/BioGRID) [PMID 32296183]; LCE3A (IntAct/BioGRID) [PMID 32296183]; LCE3B (IntAct/BioGRID) [PMID 32296183]; LCE3C (IntAct/BioGRID) [PMID 32296183]; LCE3D (IntAct/BioGRID) [PMID 32296183]; LCE3E (IntAct/BioGRID) [PMID 32296183]; LCE4A (IntAct/BioGRID) [PMID 32296183]; LCE5A (IntAct/BioGRID) [PMID 32296183].
CYSRT1 interacts with LENG8 (IntAct/BioGRID) [PMID 32296183]; LGALS9C (IntAct/BioGRID) [PMID 32296183]; LMF2 (IntAct/BioGRID) [PMID 32296183]; LMNTD2 (IntAct/BioGRID) [PMID 32296183]; LMO3 (IntAct/BioGRID) [PMID 32296183]; LMO4 (IntAct/BioGRID) [PMID 32296183]; LNX1 (IntAct/BioGRID) [PMID 32296183]; LONRF1 (IntAct/BioGRID) [PMID 32296183]; LONRF3 (IntAct/BioGRID) [PMID 32296183]; LRFN4 (IntAct/BioGRID) [PMID 32296183]; LRRC41 (IntAct/BioGRID) [PMID 32296183]; LRRN4 (IntAct/BioGRID) [PMID 32296183]; LYVE1 (IntAct/BioGRID) [PMID 32296183]; MACROH2A1 (IntAct/BioGRID) [PMID 32296183]; MAPKBP1 (IntAct/BioGRID) [PMID 32296183]; MCRS1 (IntAct/BioGRID) [PMID 32296183]; MED25 (IntAct/BioGRID) [PMID 32296183]; MELTF (IntAct/BioGRID) [PMID 32296183]; MEOX2 (BioGRID) [PMID 32296183]; MFSD13A (IntAct/BioGRID) [PMID 32296183]; MGAT5B (BioGRID) [PMID 32296183]; MIIP (IntAct/BioGRID) [PMID 32296183]; MKRN3 (IntAct/BioGRID) [PMID 32296183]; MRPL23 (IntAct/BioGRID) [PMID 32296183]; MRPL40 (IntAct/BioGRID) [PMID 32296183].
CYSRT1 interacts with MSRB1 (IntAct/BioGRID) [PMID 32296183]; MT1M (IntAct/BioGRID) [PMID 32296183]; MTA1 (IntAct/BioGRID) [PMID 32296183]; MTNR1A (IntAct/BioGRID) [PMID 32296183]; MXD3 (IntAct/BioGRID) [PMID 32296183]; MXI1 (IntAct/BioGRID) [PMID 32296183]; MYPOP (IntAct/BioGRID) [PMID 32296183]; NBPF19 (BioGRID) [PMID 32296183]; NDUFA9 (IntAct/BioGRID) [PMID 32296183]; NDUFAF3 (IntAct/BioGRID) [PMID 32296183]; NDUFV1 (IntAct) [PMID 32296183]; NECTIN2 (IntAct/BioGRID) [PMID 32296183]; NECTIN3 (IntAct/BioGRID) [PMID 32296183]; NEU2 (IntAct/BioGRID) [PMID 32296183]; NEU4 (IntAct/BioGRID) [PMID 32296183]; NKD1 (IntAct/BioGRID) [PMID 32296183]; NMU (IntAct/BioGRID) [PMID 32296183]; NOTCH2NLA (BioGRID) [PMID 32296183]; NOTCH2NLC (IntAct) [PMID 32296183]; NOXA1 (IntAct/BioGRID) [PMID 32296183]; NPBWR2 (IntAct/BioGRID) [PMID 32296183]; NPDC1 (IntAct/BioGRID) [PMID 32296183]; NPPB (IntAct/BioGRID) [PMID 32296183]; NPTN (IntAct) [PMID 32296183]; NR1D2 (IntAct/BioGRID) [PMID 32296183].
CYSRT1 interacts with NR4A3 (IntAct/BioGRID) [PMID 32296183]; NSD1 (IntAct/BioGRID) [PMID 32296183]; NTAQ1 (IntAct/BioGRID) [PMID 32296183]; NTN4 (IntAct/BioGRID) [PMID 32296183]; NUBP2 (IntAct/BioGRID) [PMID 32296183]; NUFIP2 (IntAct/BioGRID) [PMID 32296183]; OLIG3 (IntAct/BioGRID) [PMID 32296183]; OR7A17 (IntAct/BioGRID) [PMID 32296183]; OTOS (IntAct/BioGRID) [PMID 32296183]; OTX1 (IntAct/BioGRID) [PMID 32296183]; P2RX7 (IntAct/BioGRID) [PMID 32296183]; PATZ1 (IntAct/BioGRID) [PMID 32296183]; PCSK5 (IntAct/BioGRID) [PMID 32296183]; PDE9A (IntAct/BioGRID) [PMID 32296183]; PGAP2 (IntAct/BioGRID) [PMID 32296183]; PGAP6 (IntAct/BioGRID) [PMID 32296183]; PHETA1 (IntAct/BioGRID) [PMID 32296183]; PHLDA1 (BioGRID) [PMID 32296183]; PITX1 (IntAct/BioGRID) [PMID 32296183]; PITX2 (IntAct/BioGRID) [PMID 32296183]; PKD2 (IntAct/BioGRID) [PMID 32296183]; PKN1 (IntAct/BioGRID) [PMID 32296183]; PLA2G10 (IntAct/BioGRID) [PMID 32296183]; PLAC8 (BioGRID) [PMID 32296183]; PLEKHN1 (IntAct/BioGRID) [PMID 32296183].
CYSRT1 interacts with PLLP (IntAct/BioGRID) [PMID 32296183]; POLD1 (IntAct) [PMID 32296183]; POU4F2 (IntAct/BioGRID) [PMID 32296183]; PPP1CB (IntAct/BioGRID) [PMID 32296183]; PPY (IntAct/BioGRID) [PMID 32296183]; PRF1 (IntAct/BioGRID) [PMID 32296183]; PRKAA2 (IntAct/BioGRID) [PMID 32296183]; PRKAB2 (IntAct/BioGRID) [PMID 32296183]; PROC (IntAct/BioGRID) [PMID 32296183]; PROP1 (IntAct/BioGRID) [PMID 32296183]; PRPF31 (IntAct/BioGRID) [PMID 32296183]; PRR19 (IntAct/BioGRID) [PMID 32296183]; PRR22 (BioGRID) [PMID 32296183]; PRR3 (BioGRID) [PMID 22939629]; PRR30 (IntAct/BioGRID) [PMID 32296183]; PRR34 (IntAct/BioGRID) [PMID 32296183]; PRR35 (IntAct/BioGRID) [PMID 32296183]; PTGDS (IntAct/BioGRID) [PMID 32296183]; PTPMT1 (IntAct/BioGRID) [PMID 32296183]; PVR (IntAct/BioGRID) [PMID 32296183]; QRICH1 (IntAct/BioGRID) [PMID 32296183]; R3HDM2 (IntAct/BioGRID) [PMID 32296183]; RAB3IL1 (IntAct/BioGRID) [PMID 32296183]; RALGDS (IntAct/BioGRID) [PMID 32296183]; RAMAC (IntAct/BioGRID) [PMID 32296183].
CYSRT1 interacts with RAMP3 (IntAct/BioGRID) [PMID 32296183]; RASD1 (IntAct/BioGRID) [PMID 32296183]; RBM22 (IntAct/BioGRID) [PMID 32296183]; RBP3 (IntAct/BioGRID) [PMID 32296183]; RECK (BioGRID) [PMID 32296183]; REM2 (IntAct/BioGRID) [PMID 32296183]; REST (BioGRID) [PMID 27976729]; RGL2 (IntAct/BioGRID) [PMID 32296183]; RGS3 (IntAct/BioGRID) [PMID 32296183]; RHBG (IntAct/BioGRID) [PMID 32296183]; RHNO1 (IntAct/BioGRID) [PMID 32296183]; RMDN3 (BioGRID) [PMID 22939629]; RNF38 (IntAct/BioGRID) [PMID 32296183]; RPS19BP1 (IntAct/BioGRID) [PMID 32296183]; RPUSD3 (IntAct/BioGRID) [PMID 32296183]; RSPO2 (IntAct/BioGRID) [PMID 32296183]; SAPCD2 (IntAct/BioGRID) [PMID 32296183]; SAXO1 (IntAct/BioGRID) [PMID 32296183]; SAXO4 (IntAct/BioGRID) [PMID 32296183]; SAXO5 (IntAct/BioGRID) [PMID 32296183]; SCARF1 (IntAct/BioGRID) [PMID 32296183]; SCNM1 (IntAct/BioGRID) [PMID 32296183]; SEMA3B (IntAct/BioGRID) [PMID 32296183]; SEMA4C (IntAct/BioGRID) [PMID 32296183]; SH3KBP1 (IntAct/BioGRID) [PMID 32296183].
CYSRT1 interacts with SH3RF2 (IntAct/BioGRID) [PMID 32296183]; SHFL (IntAct/BioGRID) [PMID 32296183]; SHISA6 (IntAct/BioGRID) [PMID 32296183]; SLC12A4 (IntAct/BioGRID) [PMID 32296183]; SLC13A5 (IntAct/BioGRID) [PMID 32296183]; SLC23A1 (IntAct/BioGRID) [PMID 32296183]; SLC25A18 (IntAct/BioGRID) [PMID 32296183]; SLC25A48 (IntAct/BioGRID) [PMID 32296183]; SLC43A2 (IntAct/BioGRID) [PMID 32296183]; SLC5A5 (IntAct/BioGRID) [PMID 32296183]; SLC6A20 (IntAct/BioGRID) [PMID 32296183]; SLIT1 (IntAct/BioGRID) [PMID 32296183]; SMARCC1 (IntAct/BioGRID) [PMID 32296183]; SMARCD1 (IntAct/BioGRID) [PMID 32296183]; SMARCE1 (IntAct/BioGRID) [PMID 32296183]; SMCP (IntAct/BioGRID) [PMID 32296183]; SMOC1 (IntAct/BioGRID) [PMID 32296183]; SMUG1 (IntAct/BioGRID) [PMID 32296183]; SNRPB (IntAct/BioGRID) [PMID 32296183]; SNRPC (IntAct/BioGRID) [PMID 32296183]; SNX18 (IntAct/BioGRID) [PMID 32296183]; SOCS7 (IntAct/BioGRID) [PMID 32296183]; SPATA24 (IntAct/BioGRID) [PMID 32296183]; SPATA3 (BioGRID) [PMID 32296183]; SPATA46 (IntAct/BioGRID) [PMID 32296183].
CYSRT1 interacts with SPATA8 (IntAct/BioGRID) [PMID 32296183]; SPEF1 (IntAct/BioGRID) [PMID 32296183]; SPG7 (IntAct/BioGRID) [PMID 32296183]; SPMIP2 (IntAct/BioGRID) [PMID 32296183]; SPMIP4 (IntAct/BioGRID) [PMID 32296183]; SPMIP6 (IntAct/BioGRID) [PMID 32296183]; SPMIP9 (IntAct/BioGRID) [PMID 32296183]; SPON1 (IntAct/BioGRID) [PMID 32296183]; SPPL2C (IntAct/BioGRID) [PMID 32296183]; SPRY1 (IntAct/BioGRID) [PMID 32296183]; SPTSSA (IntAct/BioGRID) [PMID 32296183]; SRD5A2 (IntAct/BioGRID) [PMID 32296183]; SSC4D (BioGRID) [PMID 32296183]; STK16 (IntAct/BioGRID) [PMID 32296183]; TAPBPL (IntAct/BioGRID) [PMID 32296183]; TBX2 (IntAct/BioGRID) [PMID 32296183]; TBX6 (IntAct/BioGRID) [PMID 32296183]; TCAF1 (IntAct/BioGRID) [PMID 32296183]; TCEA2 (IntAct/BioGRID) [PMID 32296183]; TCEANC (IntAct/BioGRID) [PMID 32296183]; TCF7L2 (IntAct/BioGRID) [PMID 32296183]; TENT5B (IntAct/BioGRID) [PMID 32296183]; TEPSIN (IntAct/BioGRID) [PMID 32296183]; TFAP2D (IntAct/BioGRID) [PMID 32296183]; TGFB1 (IntAct/BioGRID) [PMID 32296183].
CYSRT1 interacts with THAP7 (IntAct/BioGRID) [PMID 32296183]; TIMM22 (IntAct/BioGRID) [PMID 32296183]; TLE5 (IntAct/BioGRID) [PMID 32296183]; TM7SF2 (IntAct/BioGRID) [PMID 32296183]; TMEM174 (IntAct/BioGRID) [PMID 32296183]; TNIP1 (IntAct/BioGRID) [PMID 32296183]; TNIP3 (IntAct/BioGRID) [PMID 32296183]; TNK2 (IntAct/BioGRID) [PMID 32296183]; TNS4 (IntAct/BioGRID) [PMID 32296183]; TRAPPC14 (IntAct/BioGRID) [PMID 32296183]; TREX1 (IntAct/BioGRID) [PMID 32296183]; TRIM42 (IntAct/BioGRID) [PMID 32296183]; TSGA10IP (IntAct/BioGRID) [PMID 32296183]; TSPAN4 (IntAct/BioGRID) [PMID 32296183]; TTC23 (IntAct/BioGRID) [PMID 32296183]; TTPA (IntAct/BioGRID) [PMID 32296183]; TYK2 (IntAct/BioGRID) [PMID 32296183]; UBXN7 (IntAct/BioGRID) [PMID 32296183]; UNC5CL (IntAct) [PMID 32296183]; USP54 (IntAct/BioGRID) [PMID 32296183]; UTP23 (IntAct/BioGRID) [PMID 32296183]; VASN (IntAct/BioGRID) [PMID 32296183]; VENTX (IntAct/BioGRID) [PMID 32296183]; VGLL3 (IntAct/BioGRID) [PMID 32296183]; VSTM4 (IntAct/BioGRID) [PMID 32296183].
CYSRT1 interacts with VWC2 (IntAct/BioGRID) [PMID 32296183]; VWC2L (IntAct/BioGRID) [PMID 32296183]; WDR25 (IntAct/BioGRID) [PMID 32296183]; WIF1 (IntAct/BioGRID) [PMID 32296183]; WNT11 (IntAct/BioGRID) [PMID 32296183]; WT1 (IntAct/BioGRID) [PMID 32296183]; YES1 (IntAct) [PMID 32296183]; YPEL3 (BioGRID) [PMID 32296183]; YY1 (IntAct/BioGRID) [PMID 32296183]; ZBTB25 (IntAct/BioGRID) [PMID 32296183]; ZBTB4 (IntAct/BioGRID) [PMID 32296183]; ZCCHC14 (IntAct/BioGRID) [PMID 32296183]; ZDHHC1 (IntAct/BioGRID) [PMID 32296183]; ZFHX2 (BioGRID) [PMID 32296183]; ZIC1 (IntAct/BioGRID) [PMID 32296183]; ZMYND10 (IntAct/BioGRID) [PMID 32296183]; ZNF124 (IntAct/BioGRID) [PMID 32296183]; ZNF165 (IntAct) [PMID 32296183]; ZNF266 (IntAct/BioGRID) [PMID 32296183]; ZNF319 (IntAct/BioGRID) [PMID 32296183]; ZNF330 (IntAct/BioGRID) [PMID 32296183]; ZNF34 (BioGRID) [PMID 32296183]; ZNF408 (IntAct/BioGRID) [PMID 32296183]; ZNF414 (IntAct/BioGRID) [PMID 32296183]; ZNF417 (IntAct/BioGRID) [PMID 32296183].
CYSRT1 interacts with ZNF419 (IntAct/BioGRID) [PMID 32296183]; ZNF438 (IntAct/BioGRID) [PMID 32296183]; ZNF439 (IntAct/BioGRID) [PMID 32296183]; ZNF440 (IntAct/BioGRID) [PMID 32296183]; ZNF441 (IntAct/BioGRID) [PMID 32296183]; ZNF446 (IntAct/BioGRID) [PMID 32296183]; ZNF497 (IntAct/BioGRID) [PMID 32296183]; ZNF552 (IntAct/BioGRID) [PMID 32296183]; ZNF575 (IntAct/BioGRID) [PMID 32296183]; ZNF580 (IntAct/BioGRID) [PMID 32296183]; ZNF581 (IntAct/BioGRID) [PMID 32296183]; ZNF587 (IntAct/BioGRID) [PMID 32296183]; ZNF648 (IntAct/BioGRID) [PMID 32296183]; ZNF669 (IntAct/BioGRID) [PMID 32296183]; ZNF683 (IntAct/BioGRID) [PMID 32296183]; ZNF696 (IntAct/BioGRID) [PMID 32296183]; ZNF764 (IntAct/BioGRID) [PMID 32296183]; ZNF775 (IntAct/BioGRID) [PMID 32296183]; ZNF786 (IntAct/BioGRID) [PMID 32296183]; ZNF835 (IntAct/BioGRID) [PMID 32296183]; ZNF837 (IntAct/BioGRID) [PMID 32296183]; ZNF843 (IntAct/BioGRID) [PMID 32296183]; ZNHIT1 (IntAct/BioGRID) [PMID 32296183]; ZSCAN5A (IntAct/BioGRID) [PMID 32296183].